Organism: Mus musculus
Source: MSigDB 2026.2.Mm, Mammalian Phenotype Ontology

Members (87):
- Ntrk1 (neurotrophic tyrosine kinase, receptor, type 1)
- Trpm1 (transient receptor potential cation channel, subfamily M, member 1)
- Cryge (crystallin, gamma E)
- Usp50 (ubiquitin specific peptidase 50)
- Lgr4 (leucine-rich repeat-containing G protein-coupled receptor 4)
- Chrna3 (cholinergic receptor, nicotinic, alpha polypeptide 3)
- Flna (filamin, alpha)
- Mitf (melanogenesis associated transcription factor)
- Catsperz (cation channel sperm associated auxiliary subunit zeta)
- Sox2 (SRY (sex determining region Y)-box 2)
- Vopp1 (vesicular, overexpressed in cancer, prosurvival protein 1)
- Rpe65 (retinal pigment epithelium 65)
- Podn (podocan)
- Ttc39c (tetratricopeptide repeat domain 39C)
- Ppfia3 (protein tyrosine phosphatase, receptor type, f polypeptide (PTPRF), interacting protein (liprin), alpha 3)
- Jmjd1c (jumonji domain containing 1C)
- Diaph3 (diaphanous related formin 3)
- Col4a1 (collagen, type IV, alpha 1)
- Abhd17b (abhydrolase domain containing 17B)
- Fgf7 (fibroblast growth factor 7)
- Ubl7 (ubiquitin-like 7 (bone marrow stromal cell-derived))
- Maf (MAF bZIP transcription factor)
- Pitx2 (paired-like homeodomain transcription factor 2)
- Gja1 (gap junction protein, alpha 1)
- Pdc (phosducin)
- Plekha5 (pleckstrin homology domain containing A5)
- Jag1 (jagged 1)
- Cyb561 (cytochrome b-561)
- Ncald (neurocalcin delta)
- Ppp2r5c (protein phosphatase 2, regulatory subunit B', gamma)
- Lpcat1 (lysophosphatidylcholine acyltransferase 1)
- Lmx1b (LIM homeobox transcription factor 1 beta)
- Cap2 (cyclase associated actin cytoskeleton regulatory protein 2)
- Chrm3 (cholinergic receptor, muscarinic 3, cardiac)
- Eps15l1 (EGFR pathway substrate 15-like 1)
- Hsf4 (heat shock transcription factor 4)
- Zfp329 (zinc finger protein 329)
- Smoc1 (SPARC related modular calcium binding 1)
- Spns2 (SPNS lysolipid transporter 2, sphingosine-1-phosphate)
- Ccdc191 (coiled-coil domain containing 191)
- Sdc4 (syndecan 4)
- Rab18 (RAB18, member RAS oncogene family)
- Nxn (nucleoredoxin)
- Pkig (protein kinase inhibitor, gamma)
- Slc20a2 (solute carrier family 20, member 2)
- Gja8 (gap junction protein, alpha 8)
- Bmp4 (bone morphogenetic protein 4)
- Cfh (complement component factor h)
- Egln3 (egl-9 family hypoxia-inducible factor 3)
- U2af1 (U2 small nuclear ribonucleoprotein auxiliary factor (U2AF) 1)
- Frem2 (Fras1 related extracellular matrix protein 2)
- Sema3e (sema domain, immunoglobulin domain (Ig), short basic domain, secreted, (semaphorin) 3E)
- Wnt2b (wingless-type MMTV integration siteWNT)
- Pitx3 (paired-like homeodomain transcription factor 3)
- Eif3f (eukaryotic translation initiation factor 3, subunit F)
- Bmpr1b (bone morphogenetic protein receptor, type 1B)
- Alkbh1 (alkB homolog 1, histone H2A dioxygenase)
- Dync1li1 (dynein cytoplasmic 1 light intermediate chain 1)
- Eif3d (eukaryotic translation initiation factor 3, subunit D)
- Adamtsl4 (ADAMTS-like 4)
- Foxe3 (forkhead box E3)
- Grm6 (glutamate receptor, metabotropic 6)
- Masp1 (MBL associated serine protease 1)
- Tg (thyroglobulin)
- Chd7 (chromodomain helicase DNA binding protein 7)
- Emc8 (ER membrane protein complex subunit 8)
- Rnps1 (RNA binding protein with serine rich domain 1)
- Med12l (mediator complex subunit 12-like)
- Hsd17b4 (hydroxysteroid (17-beta) dehydrogenase 4)
- Col4a3 (collagen, type IV, alpha 3)
- Elavl2 (ELAV like RNA binding protein 2)
- Pax6 (paired box 6)
- Fam163a (family with sequence similarity 163, member A)
- Nrg1 (neuregulin 1)
- Snip1 (Smad nuclear interacting protein 1)
- Phox2b (paired-like homeobox 2b)
- Aqp11 (aquaporin 11)
- Foxc1 (forkhead box C1)
- Igsf9b (immunoglobulin superfamily, member 9B)
- Hps6 (HPS6, biogenesis of lysosomal organelles complex 2 subunit 3)
- Efna5 (ephrin A5)
- Col18a1 (collagen, type XVIII, alpha 1)
- Ptpn18 (protein tyrosine phosphatase, non-receptor type 18)
- Gli3 (GLI-Kruppel family member GLI3)
- Slx4 (SLX4 structure-specific endonuclease subunit)
- Sh3pxd2b (SH3 and PX domains 2B)
- Slc44a1 (solute carrier family 44, member 1)

Gene list: MP_ABNORMAL_PUPIL_MORPHOLOGY
any structural anomaly of the central circular aperture of the iris through which light rays enter the eye
Exact source: MP:0001317
